Organism: Homo sapiens
Source: miEAA, MNDR precursor

microRNAs (135):
- hsa-mir-376a-1
- hsa-mir-509-2
- hsa-mir-9-2
- hsa-mir-450a-2
- hsa-mir-7-3
- hsa-mir-941-4
- hsa-mir-509-1
- hsa-mir-1302-3
- hsa-mir-320c-1
- hsa-mir-516b-1
- hsa-mir-1233-1
- hsa-mir-3179-2
- hsa-mir-194-2
- hsa-mir-24-1
- hsa-mir-218-1
- hsa-mir-196a-1
- hsa-mir-514a-2
- hsa-mir-550b-1
- hsa-mir-135a-2
- hsa-mir-371a
- hsa-mir-1302-7
- hsa-mir-1302-2
- hsa-mir-378d-1
- hsa-mir-29b-1
- hsa-mir-519a-2
- hsa-mir-516a-2
- hsa-mir-1302-1
- hsa-mir-133a-1
- hsa-mir-320c-2
- hsa-mir-378d-2
- hsa-mir-138-1
- hsa-mir-138-2
- hsa-mir-518a-2
- hsa-mir-124-2
- hsa-mir-129-1
- hsa-mir-548d-1
- hsa-mir-103b-2
- hsa-mir-7-1
- hsa-mir-320d-2
- hsa-mir-16-1
- hsa-mir-181a-1
- hsa-mir-1302-8
- hsa-mir-92a-1
- hsa-mir-129-2
- hsa-mir-548a-1
- hsa-mir-26a-2
- hsa-mir-1302-4
- hsa-mir-1285-2
- hsa-mir-3179-3
- hsa-mir-181a-2
- hsa-mir-128-2
- hsa-mir-516a-1
- hsa-mir-450a-1
- hsa-mir-133a-2
- hsa-let-7a-2
- hsa-mir-329-2
- hsa-mir-664a
- hsa-mir-513a-1
- hsa-mir-509-3
- hsa-mir-526a-1
- hsa-mir-103b-1
- hsa-mir-514a-1
- hsa-mir-320b-2
- hsa-mir-550a-2
- hsa-mir-548d-2
- hsa-mir-125b-1
- hsa-let-7a-1
- hsa-mir-124-1
- hsa-mir-24-2
- hsa-mir-1184-1
- hsa-mir-941-1
- hsa-mir-451a
- hsa-mir-550a-1
- hsa-mir-218-2
- hsa-mir-105-1
- hsa-mir-329-1
- hsa-mir-7-2
- hsa-mir-128-1
- hsa-mir-512-2
- hsa-mir-526a-2
- hsa-mir-16-2
- hsa-mir-1302-6
- hsa-mir-9-3
- hsa-mir-1-2
- hsa-mir-1302-5
- hsa-mir-9-1
- hsa-mir-3179-1
- hsa-mir-512-1
- hsa-mir-26a-1
- hsa-mir-1233-2
- hsa-mir-514a-3
- hsa-mir-519a-1
- hsa-mir-941-3
- hsa-mir-30c-2
- hsa-mir-521-2
- hsa-mir-181b-1
- hsa-mir-29b-2
- hsa-mir-518a-1
- hsa-mir-516b-2
- hsa-mir-515-1
- hsa-mir-203a
- hsa-let-7a-3
- hsa-mir-124-3
- hsa-mir-521-1
- hsa-mir-486-1
- hsa-mir-153-2
- hsa-mir-101-2
- hsa-mir-320d-1
- hsa-mir-550b-2
- hsa-mir-181b-2
- hsa-mir-376a-2
- hsa-mir-3130-1
- hsa-mir-515-2
- hsa-mir-513a-2
- hsa-mir-1285-1
- hsa-mir-1-1
- hsa-mir-30c-1
- hsa-mir-320b-1
- hsa-mir-105-2
- hsa-mir-548a-2
- hsa-mir-151a
- hsa-mir-196a-2
- hsa-mir-135a-1
- hsa-mir-1972-1
- hsa-mir-194-1
- hsa-mir-3130-2
- hsa-let-7f-1
- hsa-mir-663a
- hsa-let-7f-2
- hsa-mir-125b-2
- hsa-mir-92a-2
- hsa-mir-548a-3
- hsa-mir-101-1
- hsa-mir-153-1
- hsa-mir-550a-3

microRNA set: Muscular Disorders Atrophic
